# regulation of protein kinase C signaling

Organism: Homo sapiens
Source: Gene Ontology annotations
Aspect: biological process
Evidence codes: IEA electronic annotation

Any process that modulates the frequency, rate, or extent of a series of reactions, mediated by the intracellular serine/threonine kinase protein kinase C, which occurs as a result of a single trigger reaction or compound.

Genes annotated directly (1):
- AKAP12 (A-kinase anchoring protein 12): involved in, IEA

Further genes annotated to more specific terms (4):
- CD40 (CD40 molecule)
- DGKQ (diacylglycerol kinase theta)
- EGFR (epidermal growth factor receptor)
- HSPB1 (heat shock protein family B (small) member 1)

Identifier: GO:0090036
Parent terms: is a regulation of intracellular signal transduction
Regulates: regulates protein kinase C signaling
Child terms with annotated genes: positive regulation of protein kinase C signaling (3); negative regulation of protein kinase C signaling (1)
